Organism: Bos taurus
Source: Gene Ontology annotations
Aspect: biological process
Evidence codes: IBA biological aspect of ancestor; IEA electronic annotation; ISA sequence alignment; ISS sequence or structural similarity

Genes annotated directly (5):
- CNTF (ciliary neurotrophic factor): involved in, IBA
- PTN (pleiotrophin): involved in, ISS
- GRN (granulin precursor): involved in, IEA
- SCARF1 (scavenger receptor class F member 1): involved in, IEA
- FKBP1B (FKBP prolyl isomerase 1B): involved in, ISA PMID:12508222

GO term: positive regulation of axon regeneration
Any process that activates, maintains or increases the rate of axon regeneration.
Identifier: GO:0048680
Synonyms: up regulation of axon regeneration; up-regulation of axon regeneration; upregulation of axon regeneration
Parent terms: is a positive regulation of response to external stimulus; is a regulation of axon regeneration; is a positive regulation of neuron projection regeneration; is a positive regulation of response to wounding
Regulates: positively regulates axon regeneration
